# SNAPC5 (small nuclear RNA activating complex polypeptide 5)

Organism: Homo sapiens
Source: ChEA3 tissue library, colon
Content: genes co-expressed with the factor in samples of this tissue

Co-expressed genes (300):
TZMP1, IMP3, CWC15, TMEM126A, MAIP1, NCBP2AS2, ZDHHC4, C15orf61, CLVS1, THAP7, IL9R, CDC123, HSPA14, TPM3P1, MED31, MRPS18C, MRPL32, DPP3, TMX2-CTNND1, GAPDHP2, UQCR10, BOLA2B, MDP1, HSD17B10, TMA16,
RNF181, ARV1, RP11-43F13.1, PDCL, RP5-862P8.3, KRT18P34, MED30, LRRC47, HGH1, HEATR3, NUDT8, TIMM10B, MESD, RPS15AP6, ANXA2P2, ING2, DHRS7B, COX16, LEMD3, RP11-16L9.1, RNF121, RWDD3, PRRT3, DYNLT2B, NOG,
EFNA4, CSTF1, SPSB1, AGK, KRT18P31, PRMT7, GAPDHP40, RP11-1021N1.1, SMUG1, POLE4, METTL25, ATP5PO, NDUFC1, KRT8P46, SPDEF, SMIM22, ENHO, CNFN, IL31RA, ANKRD39, CKLF, WDR20, ZNF596, TMED9, KRT84,
OCIAD2, ZBTB49, MRPS6, IER3IP1, RPL36AL, ATP6V1G1, GSTP1, ATP6V1F, TBL2, COX7A2, TEFM, SPTSSA, SNAP23P1, PRR34, HINT2, NDUFB4P1, SENP8, PIP4P2, RP5-878I13.1, PDCD2L, TFF3, CHMP2B, SHLD3, POLR2L, GAPDHP63,
LRPAP1, DCTPP1, AC096664.1, IGKV1-12, GLRX3, GOLGA2P10, LSM2, MTCO1P15, C11orf52, NDUFB2, C5orf15, ACBD3, IGHMBP2, GOT2, CIB1, ZSWIM4, RP11-111K18.1, PCMT1, ABCC6P1, CTDSPL2, CD58, CLYBL, MYL12B, TCEA1, LTC4S,
SDHAP1, HOXA11, TMEM25, C19orf25, PABPN1, SIK3, NALF1, BCKDHA, COX8A, AGTRAP, U2AF1, UBA3, IL32, ACOX3, IFI27L2, ABI3, PSMG2, DEDD, TOR1A, CRBN, KRT8P34, TMEM35B, SLC66A3, RP11-128B16.5, ESPNP,
ELP3, IKBKB, PIP5KL1, TSLIG2, RAB7B, MGST2, VRK3, UBXN8, PRKRA, ABRAXAS2, SPATC1L, MANBAL, RPP25, MED10, RP11-567M21.3, R3HCC1L, WDR48, XYLB, MED29, KRT8P50, MED4, PLA2G10, BLNK, RP11-599B13.6, KRT8P43,
CCDC34, ACTL10, IGFALS, FAAH, SHPK, TAF1B, PMS2P7, LHPP, ZNF209P, EAF1, SCGB2A1, ZNF420, SNRPF, C8orf88, CTB-134H23.3, TMEM238L, OCEL1, HMGN5, DHRSX, SLC35E4, DDX43, CCL7, RP11-220D10.1, PPIC, PIGBOS1,
TRBV9, RPL35, TMEM11, PSMB5, DYNLT3, AIG1, TYROBP, CNGA1, AAMP, SLC38A12, MTCO2P12, IGKV1-33, NOXO1, AP000687.1, COA6, NOAZFP, RBM45, RAB19, NPAT, HIC1, EPDR1, CD320, FKBP1C, FBXO21, ATP5MG,
TLDC2, CH17-270A2.2, KRTCAP2, TUBAL3, DNAJB6, PPIB, ZMAT5, YBX1P1, PPP2R1B, AC006509.7, DHRS7, ANXA2P1, GTF2H1, PTGER2, KRT8P7, EIF1, SDR39U1, GEMIN7, RCE1, CREB3L4, ANAPC11, RP11-25H11.1, BPGM, HSD17B1, NEUROD2,
RABAC1, HSPE1, DHX29, PCSK1N, NLE1, BCL2L2-PABPN1, BSCL2, NTNG1, KLHL32, CTC-484M2.1, ATG5, RP11-81A22.5, YWHAZP4, MARK2, XXBAC-BPG181M17.5, SFN, NTRK1, UBE2N, RPS15, C16orf89, DPH6, POLDIP2, SCFD1, PPM1N, PEX11G,
IL2RG, EXOSC10, HSPB1P1, C11orf24, RP11-154D6.2, XYLT2, RPS2P32, VPS37B, SCAMP3, SMIM11B, SUCLA2, AC108479.2, SMNDC1, C1QTNF12, RP11-439L8.2, HSPA8P5, RP11-80H18.3, COX7B, AMMECR1L, FKBP7, RPL7P59, ADPGK, POGLUT1, FAM174C, KRT18P9
